Organism: Homo sapiens
Source: CellMarker 2.0
Tissue: Brain
Condition: Glioblastoma

Marker genes (6):
- CCR7 (C-C motif chemokine receptor 7): experiment (PMID 35464424)
- KLRG1 (killer cell lectin like receptor G1): experiment (PMID 35464424)
- IL7R (interleukin 7 receptor): experiment (PMID 35464424)
- PTGER2 (prostaglandin E receptor 2): experiment (PMID 35464424)
- SELL (selectin L): experiment (PMID 35464424)
- TCF7 (transcription factor 7): experiment (PMID 35464424)

Cell type: Effector memory T cell, Brain, Glioblastoma
Cell Ontology: CL:0000813
Papers: Characterising Distinct Migratory Profiles of Infiltrating T-Cell Subsets in Human Glioblastoma. Frontiers in immunology 2022 (PMID 35464424)
